primary open angle glaucoma
Caenorhabditis elegans, Alliance of Genome Resources disease annotations

An open-angle glaucoma that is characterized by the absence of any apparent obstruction of aqueous outflow through the trabecular meshwork with gonioscopy, but often with elevated intraocular pressure.

Identifier: DOID:1070
Synonyms: chronic simple glaucoma; POAG
Parent terms: is a open-angle glaucoma
Child terms with annotated genes: juvenile glaucoma (2)
Evidence codes: IEA electronic annotation

Associated genes (24):
- cav-1 (Caveolin;Caveolin-1): implicated via orthology, IEA based on CAV1 (Hsa), CAV2 (Hsa)
- cav-2 (Caveolin-2): implicated via orthology, IEA based on CAV1 (Hsa)
- cki-2 (Cyclin-dependent kinase inhibitor domain-containing protein): implicated via orthology, IEA based on CDKN1A (Hsa)
- cof-2 (Olfactomedin-like domain-containing protein): implicated via orthology, IEA based on MYOC (Hsa)
- eat-3 (Dynamin-like GTPase OPA1, mitochondrial): implicated via orthology, IEA based on OPA1 (Hsa)
- gln-1 (glutamine synthetase): marker via orthology, IEA based on GLUL (Hsa)
- gln-2 (putative glutamine synthetase): marker via orthology, IEA based on GLUL (Hsa)
- gln-3 (Glutamine synthetase;glutamine synthetase): marker via orthology, IEA based on GLUL (Hsa)
- gln-5 (glutamine synthetase): marker via orthology, IEA based on GLUL (Hsa)
- gln-6 (glutamine synthetase): marker via orthology, IEA based on GLUL (Hsa)
- gst-10 (Glutathione S-transferase P 10;glutathione transferase): implicated via orthology, IEA based on GSTM1 (Hsa)
- gst-23 (Glutathione S-transferase): implicated via orthology, IEA based on GSTM1 (Hsa)
- K03B8.6 (uncharacterized protein): implicated via orthology, IEA based on MMP9 (Hsa)
- lam-1 (Laminin subunit beta-1): implicated via orthology, IEA based on LAMB2 (Hsa)
- mec-6 (Mechanosensory abnormality protein 6): implicated via orthology, IEA based on PON1 (Hsa)
- poml-2 (Arylesterase): implicated via orthology, IEA based on PON1 (Hsa)
- poml-3 (SMP-30/Gluconolactonase/LRE-like region domain-containing protein): implicated via orthology, IEA based on PON1 (Hsa)
- poml-4 (Arylesterase): implicated via orthology, IEA based on PON1 (Hsa)
- rig-5 (Ig-like domain-containing protein): implicated via orthology, IEA based on NTM (Hsa)
- sma-6 (Serine/threonine-protein kinase receptor sma-6): implicated via orthology, IEA based on ACVR1 (Hsa)
- sod-2 (Superoxide dismutase): implicated via orthology, IEA based on SOD2 (Hsa)
- sod-3 (Superoxide dismutase): implicated via orthology, IEA based on SOD2 (Hsa)
- Y45F10D.7 (Small-subunit processome Utp21 domain-containing protein): implicated via orthology, IEA based on WDR36 (Hsa)
- zmp-5 (Peptidase metallopeptidase domain-containing protein): implicated via orthology, IEA based on MMP1 (Hsa)

Further genes annotated to more specific terms (1):
- vab-3 (Paired box protein 6 homolog)
